Organism: Homo sapiens
Source: Enrichr library Rummagene transcription factors
Set type: gene sets mined from supplementary tables of open-access papers
Resource: https://rummagene.com/

Genes (48):
- OR4D2 (olfactory receptor family 4 subfamily D member 2)
- DPPA2 (developmental pluripotency associated 2)
- OR4F6 (olfactory receptor family 4 subfamily F member 6)
- PRSS23 (serine protease 23)
- NTM (neurotrimin)
- GRIN2A (glutamate ionotropic receptor NMDA type subunit 2A)
- INTS1 (integrator complex subunit 1)
- OR2T6 (olfactory receptor family 2 subfamily T member 6)
- OR1J4 (olfactory receptor family 1 subfamily J member 4)
- OR4K15 (olfactory receptor family 4 subfamily K member 15)
- OR8K3 (olfactory receptor family 8 subfamily K member 3 (gene/pseudogene))
- ATP10A (ATPase phospholipid transporting 10A (putative))
- GAP43 (growth associated protein 43)
- OR8H1 (olfactory receptor family 8 subfamily H member 1)
- PTCHD4 (patched domain containing 4)
- OR5B2 (olfactory receptor family 5 subfamily B member 2)
- CD163 (CD163 molecule)
- EPHA5 (EPH receptor A5)
- OR4C46 (olfactory receptor family 4 subfamily C member 46)
- OR8H2 (olfactory receptor family 8 subfamily H member 2)
- GREM2 (gremlin 2, DAN family BMP antagonist)
- UGT3A2 (UDP glycosyltransferase family 3 member A2)
- MCOLN3 (mucolipin TRP cation channel 3)
- PRKN (parkin RBR E3 ubiquitin protein ligase)
- GLUD1 (glutamate dehydrogenase 1)
- OR5AS1 (olfactory receptor family 5 subfamily AS member 1)
- OR8A1 (olfactory receptor family 8 subfamily A member 1)
- ASB17 (ankyrin repeat and SOCS box containing 17)
- NUCB2 (nucleobindin 2)
- TPTE2 (transmembrane phosphoinositide 3-phosphatase and tensin homolog 2)
- OR52A5 (olfactory receptor family 52 subfamily A member 5)
- CYP1A1 (cytochrome P450 family 1 subfamily A member 1)
- PPP1R3A (protein phosphatase 1 regulatory subunit 3A)
- OR8H3 (olfactory receptor family 8 subfamily H member 3)
- CADPS2 (calcium dependent secretion activator 2)
- OR4C3 (olfactory receptor family 4 subfamily C member 3)
- SLITRK5 (SLIT and NTRK like family member 5)
- GLUD2 (glutamate dehydrogenase 2)
- TPTE (transmembrane phosphatase with tensin homology)
- COLEC12 (collectin subfamily member 12)
- PLCH1 (phospholipase C eta 1)
- SPATS1 (spermatogenesis associated serine rich 1)
- CSF2RA (colony stimulating factor 2 receptor subunit alpha)
- UGT3A1 (UDP glycosyltransferase family 3 member A1)
- SHISAL2A (shisa like 2A)
- APBA2 (amyloid beta precursor protein binding family A member 2)
- OR6K2 (olfactory receptor family 6 subfamily K member 2)
- OR1J2 (olfactory receptor family 1 subfamily J member 2)

Gene list: PMC3919509-NIHMS471461-supplement-3.xls-Table S1-ZNF33A ZNF33A
Study: PMC3919509
